GO term: regulation of intracellular estrogen receptor signaling pathway
Species: Homo sapiens
Database: Gene Ontology annotations
Description: Any process that modulates the frequency, rate or extent of the activity of an intracellular estrogen receptor signaling pathway.
Identifier: GO:0033146
Synonyms: regulation of estrogen receptor signalling pathway
Parent terms: is a regulation of intracellular steroid hormone receptor signaling pathway
Regulates: regulates estrogen receptor signaling pathway
Child terms with annotated genes: negative regulation of intracellular estrogen receptor signaling pathway (13); positive regulation of intracellular estrogen receptor signaling pathway (10)
Aspect: biological process
Evidence codes: IDA direct assay; IMP mutant phenotype; ISS sequence or structural similarity

Genes annotated directly (8):
- CARM1 (coactivator associated arginine methyltransferase 1): involved in, ISS
- DDRGK1 (DDRGK domain containing 1): involved in, IDA PMID:25219498
- DNAAF4 (dynein axonemal assembly factor 4): involved in, IDA PMID:19423554
- LATS1 (large tumor suppressor kinase 1): involved in, IMP PMID:28068668
- UBA5 (ubiquitin like modifier activating enzyme 5): involved in, IMP PMID:25219498
- UFL1 (UFM1 specific ligase 1): involved in, IDA PMID:25219498
- UFM1 (ubiquitin fold modifier 1): involved in, IDA PMID:25219498
- UFSP2 (UFM1 specific peptidase 2): involved in, IMP PMID:25219498

Further genes annotated to more specific terms (23):
- STRN3 (striatin 3)
- WBP2 (WW domain binding protein 2)
- PAGR1 (PAXIP1 associated glutamate rich protein 1)
- KANK2 (KN motif and ankyrin repeat domains 2)
- CDK12 (cyclin dependent kinase 12)
- HDAC6 (histone deacetylase 6)
- PARP1 (poly(ADP-ribose) polymerase 1)
- FOXA1 (forkhead box A1)
- ISL1 (ISL LIM homeobox 1)
- BRCA1 (BRCA1 DNA repair associated)
- CNOT1 (CCR4-NOT transcription complex subunit 1)
- HDAC2 (histone deacetylase 2)
- KMT2D (lysine methyltransferase 2D)
- VPS18 (VPS18 core subunit of CORVET and HOPS complexes)
- VPS11 (VPS11 core subunit of CORVET and HOPS complexes)
- PAK1 (p21 (RAC1) activated kinase 1)
- SRARP (steroid receptor associated and regulated protein)
- HDAC1 (histone deacetylase 1)
- LBH (LBH regulator of Wnt signaling pathway)
- TP63 (tumor protein p63)
- ZNF366 (zinc finger protein 366)
- CNOT2 (CCR4-NOT transcription complex subunit 2)
- CNOT9 (CCR4-NOT transcription complex subunit 9)
